endoplasmic reticulum chaperone complex
Gallus gallus, Gene Ontology annotations

A protein complex that is located in the endoplasmic reticulum and is composed of chaperone proteins, including BiP, GRP94; CaBP1, protein disulfide isomerase (PDI), ERdj3, cyclophilin B, ERp72, GRP170, UDP-glucosyltransferase, and SDF2-L1.

Identifier: GO:0034663
Synonyms: ER chaperone complex
Parent terms: is a endoplasmic reticulum protein-containing complex
Aspect: cellular component
Evidence codes: IBA biological aspect of ancestor; IEA electronic annotation

Genes annotated directly (4):
- HYOU1 (hypoxia up-regulated 1): part of, IBA
- HSPA5 (heat shock 70kDa protein 5 (glucose-regulated protein, 78kDa)): part of, IBA; IEA
- MZB1 (marginal zone B and B1 cell specific protein): part of, IBA; IEA
- A0A8V1A7Z6: part of, IBA; IEA

Genes annotated directly: part of, IEA (4):
A0A8V0ZS95, P4HB, DNAJC10, HSP90B1
